microRNA set: Cutaneous t cell lymphoma
Species: Homo sapiens
Database: miEAA, MNDR precursor

microRNAs (2):
hsa-mir-150, hsa-mir-155
